Organism: Xenopus tropicalis
Source: Gene Ontology annotations
Aspect: biological process
Evidence codes: IEA electronic annotation

Genes annotated directly (1):
- nemf (nuclear export mediator factor): acts upstream of or within, IEA

GO term: CAT tailing
The C-terminal elongation of 60S-anchored stalled nascent polypeptide chains with untemplated alanine and threonine tails (CAT tails). CAT tails participate in the recognition of stalled nascent chains by the ribosome quality control system.
Identifier: GO:0140708
Parent terms: is a cytoplasmic translational elongation; part of rescue of stalled cytosolic ribosome; part of ribosome-associated ubiquitin-dependent protein catabolic process
